# tarsal-carpal coalition syndrome

Organism: Danio rerio
Source: Alliance of Genome Resources disease annotations
Evidence codes: IEA electronic annotation

A dysostosis that is characterized by fusion of the carpals, tarsals, and phalanges, short first metacarpals causing brachydactyly; and humeroradial fusion.

Associated genes (2):
- nog3 (noggin 3): implicated via orthology, IEA based on NOG (Hsa)
- nog1 (noggin 1): implicated via orthology, IEA based on NOG (Hsa)

Identifier: DOID:0050789
Synonyms: NOG-related symphalangism spectrum disorder; TCC
Parent terms: is a autosomal dominant disease; is a syndactyly; is a synostosis; is a ankylosis; is a auditory system disease; is a Congenital Foot Deformities; is a Congenital Hand Deformities; is a hyperopia
